axonogenesis
Danio rerio, FishEnrichr library Phenotype GeneRIF Predicted zscore

Set type: genes predicted for the term from their co-expression with genes already linked to it

Genes (115):
vox cdc6 cnot8 nanog aspm dvl2 ncaph med27 mapk14a tmprss4a tbx16 snai1a fzd7b ddx39ab ccnd1 hcfc1a aurka chd7 epb41l5 mdm2 ssrp1a kri1 egr2b smarcc1a ncapd2
acvr2ba cfdp1 akap12b med24 racgap1 dkc1 stm ruvbl1 nsmaf smad5 mtrex ddx46 wdr43 her7 vrtn gna13b smo slc43a1a sall4 snw1 rac1a mych esco2 znf574 pou5f3
dtl etv4 alcamb prim1 brd2a id1 utp4 tnpo2a metap2b flii bms1 sae1 unga ttk dock1 galnt3 cdt1 her5 foxi1 ryk itga5 sox11b ninl fgfr1a ctcf
nucleolin rarab tdgf1 snu13b nipblb actl6a sp1 ror2 prps1a ddx27 cyp11a1.1 cdk2 pwp2h cdc25b lepr gspt1l desi2 rbmx tbp irag2 sass6 gdf3 fbl ezh2 vangl2
uhrf1 asb11 cdh1 smarca4a pak4 hdac1 apela rrm2 prmt6 ctnna1 elavl1a rbpja sox3 pnn atp2b1a
